GO term: estrous cycle
Species: Macaca mulatta
Database: Gene Ontology annotations
Description: A type of ovulation cycle, which occurs in most mammalian therian females, where the endometrium is resorbed if pregnancy does not occur.
Identifier: GO:0044849
Parent terms: is a ovulation cycle
Aspect: biological process
Evidence codes: IEA electronic annotation

Genes annotated directly (3):
- PTN (pleiotrophin): involved in, IEA
- EGR1 (early growth response 1): involved in, IEA
- MDK (midkine): involved in, IEA
